microRNA set: GO0003214 cardiac left ventricle morphogenesis
Species: Mus musculus
Database: miEAA, miRWalk GO mature

microRNAs (7):
- mmu-miR-124-3p
- mmu-miR-19b-3p
- mmu-miR-375-3p
- mmu-miR-146a-5p
- mmu-miR-17-5p
- mmu-miR-34a-5p
- mmu-miR-301b-3p
